regulation of astrocyte differentiation
Macaca mulatta, Gene Ontology annotations

Any process that modulates the frequency, rate or extent of astrocyte differentiation.

Identifier: GO:0048710
Parent terms: is a regulation of glial cell differentiation
Regulates: regulates astrocyte differentiation
Child terms with annotated genes: positive regulation of astrocyte differentiation (4); negative regulation of astrocyte differentiation (6); regulation of astrocyte activation (3)
Aspect: biological process
Evidence codes: IEA electronic annotation

Genes annotated directly (2):
- EPHA4 (EPH receptor A4): involved in, IEA
- QKI (QKI, KH domain containing RNA binding): involved in, IEA

Further genes annotated to more specific terms (10):
- BIN1 (bridging integrator 1)
- F2 (coagulation factor II, thrombin)
- HES1 (hes family bHLH transcription factor 1)
- HES5 (hes family bHLH transcription factor 5)
- LDLR (low density lipoprotein receptor)
- NOG (noggin)
- NOTCH1 (notch receptor 1)
- NR1D1 (nuclear receptor subfamily 1 group D member 1)
- SERPINE2 (serpin family E member 2)
- TREM2 (triggering receptor expressed on myeloid cells 2)
